# LRP12

Organism: Homo sapiens
Source: miEAA, NPInter mature

microRNAs (107):
hsa-miR-4251 hsa-miR-4310 hsa-miR-1265 hsa-miR-512-3p hsa-miR-96-3p hsa-miR-361-3p hsa-miR-4295 hsa-miR-155-3p hsa-miR-7-1-3p hsa-miR-519b-3p hsa-miR-495-3p hsa-miR-551b-3p hsa-miR-4329 hsa-miR-2052 hsa-miR-519d-3p hsa-miR-494-3p hsa-miR-20a-3p hsa-miR-548m hsa-miR-15b-3p hsa-miR-769-3p hsa-miR-200a-3p hsa-miR-105-3p hsa-miR-636 hsa-miR-449b-3p hsa-miR-200b-3p
hsa-miR-589-3p hsa-miR-548n hsa-miR-93-3p hsa-miR-301b-3p hsa-miR-526b-3p hsa-miR-570-3p hsa-miR-520g-3p hsa-miR-383-5p hsa-miR-425-3p hsa-miR-651-5p hsa-miR-148b-3p hsa-miR-223-3p hsa-miR-301a-3p hsa-miR-548t-5p hsa-miR-331-3p hsa-miR-4318 hsa-miR-1279 hsa-miR-100-3p hsa-miR-19a-3p hsa-miR-520f-3p hsa-miR-506-3p hsa-miR-577 hsa-miR-27b-3p hsa-miR-548x-3p hsa-miR-513c-5p
hsa-miR-605-5p hsa-miR-4275 hsa-miR-144-3p hsa-miR-944 hsa-miR-519c-3p hsa-miR-19b-1-5p hsa-miR-129-2-3p hsa-miR-633 hsa-miR-488-3p hsa-miR-628-3p hsa-miR-4326 hsa-miR-579-3p hsa-miR-548p hsa-miR-489-3p hsa-miR-548c-3p hsa-miR-7-2-3p hsa-miR-106a-3p hsa-miR-106b-3p hsa-miR-4291 hsa-miR-615-3p hsa-miR-376c-3p hsa-miR-2115-3p hsa-miR-3163 hsa-miR-497-3p hsa-miR-17-3p
hsa-miR-4261 hsa-miR-101-3p hsa-miR-656-3p hsa-miR-130b-3p hsa-miR-378a-3p hsa-miR-1305 hsa-miR-491-3p hsa-miR-454-3p hsa-miR-202-3p hsa-miR-519a-3p hsa-miR-34a-3p hsa-miR-20b-3p hsa-miR-624-3p hsa-miR-1197 hsa-miR-520h hsa-miR-875-3p hsa-miR-4280 hsa-miR-548k hsa-miR-590-3p hsa-miR-148a-3p hsa-miR-130a-3p hsa-miR-548d-3p hsa-miR-655-3p hsa-miR-452-3p hsa-miR-150-3p
hsa-miR-152-3p hsa-miR-514b-3p hsa-miR-302c-3p hsa-miR-27a-3p hsa-miR-124-3p hsa-miR-139-3p hsa-miR-3666
